GO term: G protein-coupled receptor complex
Species: Canis lupus familiaris
Database: Gene Ontology annotations
Description: A protein complex that contains G protein-coupled receptors.
Identifier: GO:0097648
Synonyms: G-protein coupled receptor complex
Parent terms: is a plasma membrane signaling receptor complex
Child terms with annotated genes: G protein-coupled receptor dimeric complex (6); calcitonin family receptor complex (2)
Aspect: cellular component
Evidence codes: IEA electronic annotation

Genes annotated directly: part of, IEA (6):
- ACKR1 (atypical chemokine receptor 1)
- CMKLR2 (chemerin chemokine-like receptor 2)
- CXCL8 (C-X-C motif chemokine ligand 8)
- DRD1 (dopamine receptor D1)
- DRD2 (dopamine receptor D2)
- RARRES2 (retinoic acid receptor responder 2)

Further genes annotated to more specific terms (8):
- CALCR (calcitonin receptor)
- GABBR1 (gamma-aminobutyric acid type B receptor subunit 1)
- GABBR2 (gamma-aminobutyric acid type B receptor subunit 2)
- GPR156 (G protein-coupled receptor 156)
- GRM1 (glutamate metabotropic receptor 1)
- RAMP1 (receptor activity modifying protein 1)
- TAS1R2 (taste 1 receptor member 2)
- TAS1R3 (taste 1 receptor member 3)
